Organism: Saccharomyces cerevisiae S288C
Source: Alliance of Genome Resources disease annotations
Further genes annotated only to more specific terms: 355
Evidence codes: IEA electronic annotation

Associated genes (9):
- PRE3 (proteasome core particle subunit beta 1): marker via orthology, IEA based on Psmb9 (Rno)
- URA1 (dihydroorotate dehydrogenase): implicated via orthology, IEA based on Dhodh (Rno)
- GTT2 (glutathione transferase GTT2): implicated via orthology, IEA based on GSTT1 (Hsa)
- HSP60 (chaperone ATPase HSP60): marker via orthology, IEA based on Hspd1 (Rno)
- ERV1 (flavin-linked sulfhydryl oxidase): marker via orthology, IEA based on Gfer (Rno)
- BUD5 (Ras family guanine nucleotide exchange factor BUD5): implicated via orthology, IEA based on Rapgef3 (Rno)
- AAT1 (aspartate transaminase AAT1): implicated via orthology, IEA based on Got2 (Rno)
- IRE1 (bifunctional endoribonuclease/protein kinase IRE1): marker via orthology, IEA based on Ern1 (Rno)
- ESS1 (peptidylprolyl isomerase ESS1): implicated via orthology, IEA based on Pin1 (Rno)

Disease: immune system disease
A disease of anatomical entity that is located in the immune system.
Identifier: DOID:2914
Synonyms: diseases of immune system; Immune Disease; Immune Diseases; Immune Disorder; Immune Disorders; Immune System Diseases
Parent terms: is a disease of anatomical entity; is a Immune & Inflammatory Diseases
Child terms with annotated genes: hypersensitivity reaction disease (8); immune system cancer (85); graft-versus-host disease (7); hemolytic disease of the fetus (1); allergic disease (60); membranoproliferative glomerulonephritis (1); autoimmune disease (170); primary immunodeficiency disease (228); lymphatic system disease (159); Thrombocytopenic Purpura (1); Immunoproliferative Disorders (105)
